# Exostoses multiple type 1

Organism: Homo sapiens
Source: Enrichr library Rare Diseases GeneRIF ARCHS4 Predictions
Set type: genes associated with a disease
Resource: https://www.ncbi.nlm.nih.gov/gene/about-generif

Genes (199):
DLG1, NT5E, IRS1, LOX, ATP2B4, P3H1, MYL9, NCKAP1, VCL, SEC24D, MPZL1, TJP1, FRMD6, CTNND1, RECK, OSMR, RCN1, ADGRA2, DOCK1, SLC12A4, JCAD, ARHGAP29, MXRA7, SERPINH1, SYDE1,
TRIO, FGFR1, DAG1, LAMB2, CCND1, PARVA, SH3PXD2A, HMGA2, COL6A2, CCN2, BCAR3, LOXL2, AJUBA, COL1A2, AC090094.1, FERMT2, CD248, CCN1, NID2, CTNNA1, YES1, PLOD2, ADAMTS2, MARVELD1, WWC2,
ITGB5, TWSG1, COL6A1, COL1A1, HDLBP, YAP1, WNT5B, PAM, VASN, TPM4, PALM2AKAP2, FBN1, RAB23, THBS1, LAMB1, ATRN, GAS6, CRIM1, RAB11FIP5, RRBP1, CLIC4, PTPRM, EIF2AK4, DDR2, GNG12,
FAM114A1, LMO7, KIRREL1, KDELR2, CDH11, NTN4, NDST1, PVR, COL6A3, SPARC, NID1, FNDC3B, SLC39A14, SEC61A1, POFUT1, RYK, CAVIN1, GPX8, EXT1, AMOTL2, FKBP9, FLNB, RAI14, PXDN, SASH1,
PTPRK, LTBP1, ADAMTS12, COL16A1, ASPH, FAT1, CTNNAL1, KTN1, PDGFRB, ACO1, TRAM2, FKBP10, FN1, ASCC3, EFEMP2, SH3BP4, PKD2, ITGB1, PTK7, ITGA2, CREB3L1, MRC2, FBLIM1, SHC1, EVC,
DNAJC10, TMED7, TUBB6, AMOTL1, LTBP2, SLC39A7, PTPN14, ARHGEF17, TM9SF3, COL12A1, LAMC1, DST, FZD6, COL5A1, CNOT12, CALU, DYNC1H1, CLMP, AFAP1, CAV1, BMP1, HEG1, SEC23A, MYO1B, PTPN21,
CKAP4, AFF4, ARSJ, BDNF, LIMA1, RBMS2, ABL1, RAD23B, LAMA4, VEGFC, IPO7, PALLD, ITGA11, TEAD1, CANX, TAGLN, CREB3L2, ACTN1, COL4A2, CDC42BPB, PPFIBP1, MYO1C, PLOD1, CAPN2, EHD2,
SEPTIN11, FSTL1, MXRA8, SEPTIN10, PCDHGB5, ADAM9, ITGAV, KIF13A, COL5A2, APP, SLC38A2, CALD1, LOXL1, MYOF, TIMP2, CHST3, CCDC80, TENM3, PHLDB2, SEPTIN2, DCBLD1, P3H3, MARCHF4, BPNT2
